microRNA set: ABCC12
Species: Homo sapiens
Database: miEAA, miRTarBase mature

microRNAs (56):
- hsa-miR-1250-3p
- hsa-miR-1257
- hsa-miR-141-5p
- hsa-miR-153-3p
- hsa-miR-15b-3p
- hsa-miR-19a-5p
- hsa-miR-19b-1-5p
- hsa-miR-19b-2-5p
- hsa-miR-204-5p
- hsa-miR-211-5p
- hsa-miR-214-3p
- hsa-miR-216b-5p
- hsa-miR-3163
- hsa-miR-3183
- hsa-miR-3619-5p
- hsa-miR-3680-3p
- hsa-miR-3690
- hsa-miR-4254
- hsa-miR-4291
- hsa-miR-4328
- hsa-miR-448
- hsa-miR-450b-5p
- hsa-miR-4635
- hsa-miR-4705
- hsa-miR-4719
- hsa-miR-4723-3p
- hsa-miR-4755-5p
- hsa-miR-4762-5p
- hsa-miR-5006-3p
- hsa-miR-505-5p
- hsa-miR-507
- hsa-miR-5088-5p
- hsa-miR-513b-5p
- hsa-miR-557
- hsa-miR-576-5p
- hsa-miR-587
- hsa-miR-6126
- hsa-miR-6132
- hsa-miR-623
- hsa-miR-642b-5p
- hsa-miR-6510-5p
- hsa-miR-6734-3p
- hsa-miR-6769b-3p
- hsa-miR-6780a-3p
- hsa-miR-6787-3p
- hsa-miR-6817-3p
- hsa-miR-6832-3p
- hsa-miR-6836-5p
- hsa-miR-6864-5p
- hsa-miR-6873-3p
- hsa-miR-6881-3p
- hsa-miR-6892-3p
- hsa-miR-7110-3p
- hsa-miR-7111-3p
- hsa-miR-761
- hsa-miR-922
